# positive regulation of cell population proliferation

Organism: Homo sapiens
Source: Harmonizome dataset GO Biological Process Annotations 2025
Set type: biological process
Association: gene-biological process associations from curated gene annotations
Measurement: association by literature curation

Genes (485):
MATK, HPSE, HTN3, NACA, AKR1C2, EDN3, FGF3, CX3CL1, MEIS2, FGF16, ADRA1D, PDGFRB, SLC25A5, IRS2, RHOG, DLL4, FGF21, INSR, GJA1, DISP3, CNOT8, CDC7, REG1B, TSLIG3A, IL18,
STX4, PTK2, FGF10, SOX15, FBXO5, BAD, SPDYA, FGF19, TNFSF4, GDF9, NTRK3, SERPINF2, REG3A, POU3F3, NKX3-1, PROX1, CAPN1, FGF1, BIRC5, KDM1A, KRT6A, CSF2RA, MINDY4, PITX2, CNOT7,
CCPG1, HILPDA, PRTN3, TGFBR2, BCL7C, IL9, RPS4X, CCND2, MEIS3, LONP1, EDN2, HTR2B, EDN1, BCL7B, CTNNB1, PAX2, KIF14, EREG, TPD52, GLP2R, PHIP, TGFBR1, CRLF1, SCAND3, PIK3R1,
IL5RA, IRS1, NR4A3, ADRA2A, MARCHF7, EMP2, LAMC2, GNAI2, TIAM1, CD74, TGFB1, PGAP1, BTC, PDGFRA, PTN, LEPROT, HMGN5, IL31RA, NRG1, HMGA2, TSLP, CR1, GREM1, BMP4, LRP5,
CSF2RB, CLDN5, DBF4B, SFRP2, GID8, SFRP1, AQP11, FN1, SMARCD1, SRPK2, ASH2L, CXCL5, BMPR1A, BAMBI, PLA2G1B, CHRFAM7A, CXCR3, PPP3CA, EPCAM, BCL7A, TSC22D1, IGF2, RAB25, AGXT, FGFR1,
ZFPM2, HTR1A, TOX, LGMN, CD47, HRAS, ZNF16, WNT3A, SHANK2, ACTL6A, HCLS1, GRN, SIRPG, SERPINB3, CALR, HDAC2, HDAC4, FGF20, MVD, CLEC7A, ELANE, SIRT1, CDK6, BMP5, BICRA,
GDNF, INSL4, FGFR4, PHB1, TCIRG1, FGFR3, CEP131, SERTAD1, TSPAN31, LIF, TSHR, SMARCA4, FGF5, TIPIN, OSR1, CEP43, TBX1, THBS1, LTF, GAB2, IGF1, MYC, CDCA7L, IL2, LYN,
EGF, ERBB3, RELA, EFNB2, CNOT6L, SLAMF1, FGF22, RBPMS2, PTK2B, S1PR2, THPO, NAMPT, TNXB, IL3, CSNK2A3, SLC35F6, CAPNS1, IL6, NPM1, PRLR, CHRD, LOC102724023, GAREM1, PRC1, SOX11,
F2R, SIRT6, FER, OSR2, MDK, FOXM1, NOTCH1, MST1R, BNC1, ADAM17, CDH13, TNFSF13, BCL2, CD86, VEGFC, FGF4, VEGFA, LIG4, RPS9, NAP1L1, FBLN1, PRKCI, IFNG, TSPYL5, ERBB4,
CCAR1, INS, NES, PTGFR, CRKL, KITLG, TGFB2, ZNF703, TCF7L2, ITGB1BP1, MEF2C, CSF3, S100B, FGF6, PDGFA, SINHCAF, PGF, PDF, CCDC117, SMARCC1, C5AR1, EPX, FLT4, PID1, RBPJ,
ID2, HOXC10, ADAM10, FGF13, WNT1, BRD9, FOLR2, RPS15A, CDK4, NANOG, EPOR, FLT3, SOX9, KMT2D, GPER1, IL23R, RARA, CNOT6, LEF1, ACER2, IL3RA, RPS6, S1PR3, NCCRP1, HDAC1,
TFAP2B, CSF3R, CDPF1, CLEC11A, CNBP, CHP2, SCN5A, TMEM250, JAK2, XBP1, EGR4, FGF7, E2F1, SOX4, CTF1, VIPR1, FOXP1, CCL14, PTHLH, REG3G, NACC1, PKHD1, TIMP1, IL34, CIB1,
ERBB2, MZB1, FGFR2, TMEM119, STAT1, TTK, STAMBP, CSF1R, IL6ST, CRIPTO3, SS18, CLCF1, WNT5A, CPAMD8, KDR, PDGFB, PRDX3, CNTFR, LAMB1, DNAJA2, YAP1, PDGFD, INSM1, TERT, FGF17,
IL4, SOX8, DDR2, SHH, FLT1, GRK5, COX17, RPL23, SAPCD2, PTPN6, MDM2, AKT1, SPHK1, RNF187, BCAR3, PKN1, IL11RA, NTF3, EPGN, PTPRC, MAZ, AKR1C3, HBEGF, LAMC1, UFL1,
KIT, WNT2, BLOC1S2, NOP2, FZD9, SLC25A33, CCM2, DYNAP, NME1, DERL2, TBX2, STX3, DHX9, SHC1, TNF, ACER3, CRLF2, MAPK15, CCKBR, RTKN2, TRPM4, GAS6, POTEF, MEIS1, DHPS,
NTRK2, NANOGP8, CHGA, IL21, FASTKD4, TSLIG3B, TBX20, PRAME, BICRAL, CSNK2A2, BMP10, REG1A, CACUL1, CXCR2, ZNF304, CEACAM6, DLL1, DPP4, PTEN, HMOX1, TGFB3, GLI1, IL7, HES5, TGFA,
FGF9, BMP6, AIF1, RASSF10, TNFRSF11A, GHRH, NOD2, IL6R, ESM1, EPHA1, ACTL6B, CDK2, FGF23, NKX2-5, TBX3, SMARCA2, LACRT, ITGAV, WWTR1, COPS9, SDCBP, IL13RA2, EPHA4, S100A9, PRKCH,
DDRGK1, TBC1D8, NOX1, FSHB, GHRHR, IL15, S100A6, HAS2, POU3F2, LIFR, RPRD1B, ZNF268, IL11, PDGFC, CTSH, KDM4C, SSR1, SBNO1, CSF1, COMMD3-BMI1, KIF20B, GCNT2, CSF2, PDCD10, TGFBR3,
EGFR, NODAL, GHR, FGF18, NKX2-6, CCL5, FXN, IGF1R, HCK, BST2, AREG, PRMT1, IL12RB2, IL12RB1, FGF8, ITGAX, MLXIPL, BMP2, FTMT, NME2, TJP1, EAPP, IL7R, HNRNPU, FOSL1,
SIX2, SCX, CDC25B, EZH2, OSMR, CCN4, CUL3, IL1B, MEGF10, FLT3LG

Link: http://amigo.geneontology.org/amigo/term/GO:0008284
